pyrrole-2-carboxylate decarboxylase activity
Pseudomonas aeruginosa PAO1, Gene Ontology annotations

Catalysis of the reaction: pryrole-2-carboxylate + H+ = pyrrole + CO2.

Identifier: GO:0034941
Parent terms: is a carboxy-lyase activity
Aspect: molecular function
Evidence codes: IEA electronic annotation

Genes annotated directly (1):
- PA0254 (hypothetical protein): enables, IEA
